Gene list: LONP2
Species: Homo sapiens
Database: Enrichr library BioPlex 2017
Set type: proteins that physically interact with the named protein or belong to its complex
Resource: http://bioplex.hms.harvard.edu/

Genes (12):
- MAP7D2 (MAP7 domain containing 2)
- OS9 (OS9 endoplasmic reticulum lectin)
- IL1R2 (interleukin 1 receptor type 2)
- PCDHA12 (protocadherin alpha 12)
- PCDHA4 (protocadherin alpha 4)
- PCDHA9 (protocadherin alpha 9)
- IL17A (interleukin 17A)
- DKK3 (dickkopf Wnt signaling pathway inhibitor 3)
- TMOD3 (tropomodulin 3)
- SUCLA2 (succinate-CoA ligase ADP-forming subunit beta)
- RSPH9 (radial spoke head component 9)
- CDC16 (cell division cycle 16)
